Phenotype: abnormal osteoblast physiology
Species: Mus musculus
Database: Mouse Genome Informatics, Mammalian Phenotype annotations of single-gene genotypes
Description: any functional anomaly of a skeletogenic cell that secretes osteoid, is capable of producing mineralized (hydroxyapatite) matrix, is located adjacent to or within osteoid tissue, and arises from the transformation of a preosteoblast cell
Identifier: MP:0005006
Parent terms: is a abnormal bone remodeling; is a abnormal cell physiology
Child terms with annotated genes: abnormal osteoblast proliferation (15); abnormal osteoblast apoptosis (7); abnormal osteocyte physiology (5)

Genes whose perturbation gives this phenotype (56):
- Csf1 (colony stimulating factor 1 (macrophage)): Csf1<op>/Csf1<op> PMID:1262696
- Clec2d (C-type lectin domain family 2, member d): Clec2d<tm1.1Mgil>/Clec2d<tm1.1Mgil> PMID:18782774
- Rin3 (Ras and Rab interactor 3): Rin3<tm1.1(KOMP)Vlcg>/Rin3<tm1.1(KOMP)Vlcg> PMID:33725152
- Sost (sclerostin): Sost<tm1Paz>/Sost<tm1Paz> PMID:18269310; Sost<tm1Lhe>/Sost<tm1Lhe> PMID:19419300
- Smurf1 (SMAD specific E3 ubiquitin protein ligase 1): Smurf1<tm1Yez>/Smurf1<tm1Yez> PMID:15820682
- Cebpb (CCAAT/enhancer binding protein beta): Cebpb<tm1Pfj>/Cebpb<tm1Pfj> PMID:19440205; Cebpb<tm1.1Acle>/Cebpb<tm1.1Acle> PMID:19440205
- Col12a1 (collagen, type XII, alpha 1): Col12a1<tm1Debi>/Col12a1<tm1Debi> PMID:21670218
- Ank (progressive ankylosis): Ank<ank>/Ank<ank> PMID:12817751
- Kl (klotho): Kl<kl>/Kl<kl> PMID:10430604
- Sqstm1 (sequestosome 1): Sqstm1<tm1Keta>/Sqstm1<tm1Keta> PMID:29555685
- Il6st (interleukin 6 signal transducer): Il6st<tm1Thir>/Il6st<tm1Thir> PMID:16679075; Il6st<tm2Thir>/Il6st<tm2Thir> PMID:16679075; Il6st<tm1Kish>/Il6st<tm1Kish> PMID:14617570
- Axin2 (axin 2): Axin2<tm1Wbm>/Axin2<tm1Wbm> PMID:15790973
- Col1a1 (collagen, type I, alpha 1): Col1a1<Aga2>/Col1a1<+> PMID:18248096
- Tnfsf11 (tumor necrosis factor (ligand) superfamily, member 11): Tnfsf11<tles>/Tnfsf11<tles> PMID:22068587
- Adipoq (adiponectin, C1Q and collagen domain containing): Adipoq<tm1Ish>/Adipoq<tm1Ish> PMID:23684624
- Kitl (kit ligand): Kitl<Sl>/Kitl<Sl-d> PMID:15765184
- Gja1 (gap junction protein, alpha 1): Gja1<tm1Kdr>/Gja1<tm1Kdr> PMID:11076975
- Nr3c1 (nuclear receptor subfamily 3, group C, member 1): Nr3c1<tm3Gsc>/Nr3c1<tm3Gsc> PMID:20519123; Nr3c1<tm2.1Gsc>/Nr3c1<tm2.1Gsc> PMID:20519123
- Tmem53 (transmembrane protein 53): Tmem53<em1Ikeg>/Tmem53<em1Ikeg> PMID:33824347
- Khdrbs1 (KH domain containing, RNA binding, signal transduction associated 1): Khdrbs1<tm1Rchd>/Khdrbs1<tm1Rchd> PMID:16362077
- Ano6 (anoctamin 6): Ano6<tm1Avor>/Ano6<tm1Avor> PMID:22936354
- Naa10 (N(alpha)-acetyltransferase 10, NatA catalytic subunit): Naa10<tm1Jprk>/Naa10<tm1Jprk> PMID:25376646
- Eif2ak3 (eukaryotic translation initiation factor 2 alpha kinase 3): Eif2ak3<tm1Drc>/Eif2ak3<tm1Drc> PMID:11997520
- Akr1a1 (aldo-keto reductase family 1, member A1): Akr1a1<Gt(OST222400)Lex>/Akr1a1<Gt(OST222400)Lex> PMID:20410296
- Slc39a13 (solute carrier family 39 (metal ion transporter), member 13): Slc39a13<tm1Thir>/Slc39a13<tm1Thir> PMID:18985159
- Plekho1 (pleckstrin homology domain containing O1): Plekho1<tm1Fhe>/Plekho1<tm1Fhe> PMID:18641638
- Fgfr3 (fibroblast growth factor receptor 3): Fgfr3<tm4.1Cxd>/Fgfr3<+> PMID:10861287
- Adrb2 (adrenergic receptor, beta 2): Adrb2<tm1Bkk>/Adrb2<tm1Bkk> PMID:15724149
- Calca (calcitonin/calcitonin-related polypeptide, alpha): Calca<tm1Rfg>/Calca<tm1Rfg> PMID:12488435
- Hivep3 (human immunodeficiency virus type I enhancer binding protein 3): Hivep3<tm1Glm>/Hivep3<tm1Glm> PMID:16728642; Hivep3<tm2Glm>/Hivep3<tm2Glm> PMID:23945236
- Ezh2 (enhancer of zeste 2 polycomb repressive complex 2 subunit): Ezh2<em1Jiaf>/Ezh2<+> PMID:38015625
- Gsk3b (glycogen synthase kinase 3 beta): Gsk3b<tm1Jrw>/Gsk3b<+> PMID:17786208
- Fgfr2 (fibroblast growth factor receptor 2): Fgfr2<tm4Lni>/Fgfr2<tm4Lni> PMID:15316116
- Crtap (cartilage associated protein): Crtap<tm1Brle>/Crtap<tm1Brle> PMID:17055431
- Cthrc1 (collagen triple helix repeat containing 1): Cthrc1<tm1Haak>/Cthrc1<tm1Haak> PMID:18779865
- Ccn3 (cellular communication network factor 3): Ccn3<tm1.1Ecan>/Ccn3<tm1.1Ecan> PMID:19934377
- Mgp (matrix Gla protein): Mgp<tm1Kry>/Mgp<tm1Kry> PMID:23994172
- Alpl (alkaline phosphatase, liver/bone/kidney): Alpl<tm1Jlm>/Alpl<tm1Jlm> PMID:16939396
- Ly6a (lymphocyte antigen 6 family member A): Ly6a<tm1Pmf>/Ly6a<tm1Pmf> PMID:12732718
- Lrp5 (low density lipoprotein receptor-related protein 5): Lrp5<tm1Grw>/Lrp5<tm1Grw> PMID:16293698; Lrp5<tm1Kry>/Lrp5<tm1Kry> PMID:11956231; Lrp5<tm1Kry>/Lrp5<+> PMID:11956231
- Suco (SUN domain containing ossification factor): Suco<Gt(KST050)Byg>/Suco<Gt(KST050)Byg> PMID:20440000
- Enpp1 (ectonucleotide pyrophosphatase/phosphodiesterase 1): Enpp1<tm1Gdg>/Enpp1<tm1Gdg> PMID:12817751
- Nos3 (nitric oxide synthase 3, endothelial cell): Nos3<tm1Unc>/Nos3<tm1Unc> PMID:16763060; Nos3<tm1Plh>/Nos3<tm1Plh> PMID:11141498
- Siglec15 (sialic acid binding Ig-like lectin 15): Siglec15<tm1Yohi>/Siglec15<tm1Yohi> PMID:23238125
- Ifitm5 (interferon induced transmembrane protein 5): Ifitm5<em1Pmof>/Ifitm5<+> PMID:29174564
- Ano5 (anoctamin 5): Ano5<em1Huyi>/Ano5<em1Huyi> PMID:30712070; Ano5<em1Huyi>/Ano5<+> PMID:30712070
- Tmco1 (transmembrane and coiled-coil domains 1): Tmco1<em1Smoc>/Tmco1<em1Smoc> PMID:27212239
- Cnmd (chondromodulin): Cnmd<tm1Ska>/Cnmd<tm1Ska> PMID:12509461
- Sostdc1 (sclerostin domain containing 1): Sostdc1<tm1Snd>/Sostdc1<tm1Snd> PMID:24789067
- Rps6ka3 (ribosomal protein S6 kinase A3): Rps6ka3<tm1.1Kry>/Rps6ka3<tm1.1Kry> PMID:15109498; Rps6ka3<tm1.1Kry>/Rps6ka3<+> PMID:15109498
- Ctsk (cathepsin K): Ctsk<tm1Mbs>/Ctsk<tm1Mbs> PMID:16753017
- Apoe (apolipoprotein E): Apoe<tm1Unc>/Apoe<tm1Unc> PMID:15647822
- Pth1r (parathyroid hormone 1 receptor): Pth1r<tm1Abas>/Pth1r<tm1Abas> PMID:16840548
- Irs1 (insulin receptor substrate 1): Irs1<tm1Tka>/Irs1<tm1Tka> PMID:10749573
- Gc (vitamin D binding protein): Gc<tm1Nec>/Gc<tm1Nec> PMID:9916136
- Spp1 (secreted phosphoprotein 1): Spp1<tm1Rit>/Spp1<tm1Rit> PMID:16939396

Further genes annotated to more specific terms (12):
917M, Fgfr1, Fzd9, Htr1b, Itln1, Mir185, Notch3, Pth, Pthlh, Runx2, Runx3, Tnni2
